Set: Gracile nucleus
Species: Mus musculus (genes given as human orthologs)
Database: Harmonizome dataset Allen Brain Atlas Adult Mouse Brain Tissue Gene Expression Profiles
Description: Nucleus in the caudal medulla that receive projections primarily from ipsilateral dorsal root ganglion cells via the posterior column of the spinal cord (Uber Anatomy Ontology, UBERON_0002161)
Set type: tissue
Association: gene-tissue associations by differential expression of gene across tissues
Measurement: gene expression by in situ hybridization

High expression (1011):
FYTTD1, HIF1A, NUP98, ZNF846, CHRNB1, TYW3, PLIN2, FBXO7, XPO5, MGRN1, G6PC3, GPER1, NUDT18, ZNF251, MAD1L1, ABCA9, FAAP20, ZNF827, IL12RB1, DYNLT3, CNDP2, IFT74, MAN1B1, DYTN, PSMF1,
TBX6, CPN2, CTDP1, ASAH1, PAX4, DLL4, NDRG2, IPMK, TXN, GHR, CHM, CLEC1A, INTS15, GEMIN5, DDX46, TASL, LEPROT, BHMT2, POGLUT1, CHAT, VRTN, ADAM7, XRN1, ASB2, FASTKD2,
CAPRIN2, BCAN, TMEM192, HPRT1, UPF3A, SLC23A3, PXYLP1, USP33, IGFBP3, PTPRS, ZIC3, LRRC8E, PABPC4L, CDK10, TMEM43, EVX1, DNAJC9, SMARCA2, ETV3, PMPCA, AP2A1, USP29, SLC39A11, SLC35A5, STX2,
CYP4A22, DRAP1, EP300, CEP68, MRPS6, VPS35L, NUS1, TSC1, ANKRD61, WFIKKN1, UQCRFS1, ZFHX4, RRP15, MOV10L1, FAM174A, PKD1L2, STK36, FZR1, BIVM, SLC7A11, PAIP2, CHCHD1, IL15RA, DSC2, LRRC34,
USF1, NUB1, TIMM8B, CCL11, OLIG3, CCDC43, ADSS2, RAB28, IKZF2, SPAG9, INTU, F11, NMRAL1, MISO1, MIER3, GRB14, CCDC154, SMIM23, ST8SIA4, SCGN, RGN, SAT2, MYF5, ACP1, LEMD3,
SLC6A13, SST, PDCD1LG2, XPNPEP2, PARN, SNRPA1, HELT, EMC8, LHFPL3, HOXB5, TSPAN31, SERPINB8, PIR, TAF15, HMX3, CAMTA1, SLC27A2, MPHOSPH8, USP31, CDC42BPB, LIN52, GOT2, MARCHF10, RHBDF1, SLC35G2,
KIRREL2, PREPL, PIK3C3, P2RX2, HYLS1, TTC34, MYPOP, ERMARD, ZFX, DRAXIN, CYP2S1, ABHD15, C1orf52, PCSK4, SLC7A1, TBC1D4, G6PD, MAD2L1, ADORA3, MFSD2B, DDX20, ANGPTL6, NXF1, MORN4, ZBTB35,
KLHL18, KLHL34, TAFA5, PDE3B, ABCC9, TCEA3, C1GALT1C1, KRT35, ITGA11, LASP1, S1PR3, RDH10, DNAAF9, BRSK1, AP2A2, AGR2, ADAM32, LINGO4, NFKB1, KPNB1, LOC100129361, NDUFA8, KAT5, NACC1, RLIG1,
RASGRP3, PHGDH, CCAR1, PSEN1, USPL1, EVL, NFATC2IP, WDR70, ZFTRAF1, HOXA5, SUMO3, PASK, FOXO4, TXNL4B, INTS11, UBE2Z, LMX1A, PACSIN3, RUSF1, TMED5, ZNF750, UBXN7, RNF168, BICD1, STAB2,
FUBP3, VSX2, DCUN1D4, TRAK2, STX12, NEURL4, IFT81, ABCC8, IZUMO1R, NYNRIN, PHF6, PHAX, CHCHD4, MPP1, TAAR9, C20orf141, HTR5A, DHRS4, CWC25, SEMA5A, CAPNS1, HOXC9, EIF3F, HDHD3, CHID1,
NAXE, CACUL1, CEP170, CEP164, BORCS8, ATP7A, RAB34, P4HTM, FADS1, PIGQ, ACBD4, COPS7A, URGCP, SRARP, C1orf146, PRKAR1A, UBAP2, GPBP1L1, CNGB3, AHDC1, KMT2A, SIGIRR, IFT22, AHCTF1, ACAT1,
PCDHA7, RAB7A, JAK3, FOXI2, AVIL, KCP, LGALS4, BRCC3, ATG16L1, RHCG, POU5F1, EIF3D, MAGEE2, MED30, CDC5L, DCUN1D5, RPS16, SMARCAL1, B4GALNT2, GPR22, KLHL25, GPR75, CENPP, CELSR1, MICAL2,
KLKB1, ETNK1, LAX1, ZBTB7C, HAUS1, TMEM225, PRKACB, POU2AF2, CD3E, YWHAG, MDGA1, HOXC6, PRSS57, LSS, LRRC8C, GLT1D1, GAB2, NTRK3, USP30, EXOC6B, NAT8, RIC8A, SH3RF3, SAXO1, PRPF3,
PPP2R3C, TIE1, A2M, SCG3, CLASP2, SLC8A3, ATP9A, GPX5, LYPD4, SALL3, TBK1, ASB15, ZNRF4, MGAT2, RNF6, POU3F2, ATP6V0E2, PRRC2C, KLHDC2, AGTPBP1, SOX9, PIP4P1, F11R, TP53I13, ADTRP,
ZBTB4, TPD52L2, PEX11B, PRKAA1, RACK1, BPIFA3, RPUSD4, NUDT11, CLTC, NUP133, PLEKHG2, ATG14, TCF25, RCN2, ZNF48, USP22, HEXA, CST7, SYF2, OR4K1, TMEM35A, PBDC1, SSR2, AP1G1, SLC24A4,
TUBB1, MARS1, BLTP1, KDM2A, KLF1, MVD, KRT28, PATE2, ATP6V1B2, ATP2C2, SMAD1, IL21, MRGPRX1, APOA5, OR10C1, RNF215, TBX21, WIF1, PIK3AP1, ANKRD60, TFEB, GPSM3, PP2D1, TMEM247, KLHL14,
C1orf174, OR4D5, TRPV1, SLC25A10, TXLNA, DNAJA1, SEH1L, NMU, BMPR2, ATP13A2, MGAM, IST1, ZNF513, C11orf58, CHMP4C, FECH, TSHB, IFT54, HPS6, TRIM26, GSTM2, MSH6, SLC34A1, LMOD3, CNTN4,
UBFD1, FGFR4, OLR1, SLC5A7, CLINT1, CD80, COX7B, RMDN3, GREM2, MRPL22, LRRC19, TGFBR3, FKRP, HYKK, TADA3, PKD1L3, CST3, BATF2, BICC1, MKKS, MKRN3, VCP, DDX27, MOSPD3, ZFTA,
RABEP1, ZNF773, TCFL5, CERS5, ZNF704, NPVF, IQCH, ART5, TMIE, NTN3, HOXA4, CCDC178, CA5A, FAM163A, SNX32, RGS5, FHL5, FYB2, RBFA, AURKAIP1, WDR77, CRISPLD2, ZBTB24, SRP54, TLE6,
PRSS21, ZSCAN26, SMCO1, IPO8, CDKN2A, WDR73, AFF1, SUPT16H, WNT16, ATG4B, USP49, SNCAIP, SOX13, SLC35D1, GFRAL, MSMO1, STIP1, UCK1, DCDC1, PTOV1, PTDSS1, TOR1AIP1, ZNF579, HDDC3, MIP,
ADAMTSL4, C10orf71, BPNT2, OLFM4, CFAP58, P2RY14, PSME2, BMP2, MTRF1L, SUCLG1, RYR3, GORASP2, REM1, ZSCAN30, SLC13A2, DMAC2, MAPK3, MGAT4A, STRN3, OR7C1, UBE2U, LSP1, PLEKHM2, AGBL1, APOL6,
GLIPR2, MFSD11, CIMIP2B, ARHGEF10L, EPHB4, NIPAL4, KIF23, SMU1, HOXB3, CD19, FN1, SPATA3, DISP2, IFT140, FBXO11, EEF2, ELF4, TMPRSS15, FSAF1, FANCA, A4GALT, CBY2, ATG16L2, LRP3, GPRIN2,
MYLK, PLEKHS1, ZMYND8, PGAP3, WFDC8, UBA7, HYAL2, ILDR1, LRRC47, FAM170A, PLCXD2, CLK2, GTF2A1L, KARS1, NSDHL, KNL1, SLC22A17, TINAG, DCAF11, SESN2, MAVS, CAPN3, LCMT2, ACSL3, GNG10,
CDH1, TBX3, SLC71A1, GK, SFXN5, KMT5A, GCC1, PSMB7, CLCN2, UBE2L3, TBX10, TBC1D5, BMPR1B, GHRH, SLC12A7, RBBP5, SPSB1, AIFM2, ZSWIM2, GRIP2, DDX49, ANKRD17, EPHB3, DAO, ADAM12,
TNFRSF14, PCDH17, PCDHGB1, HK2, LOXL2, TAS2R38, ANKUB1, IHO1, LRP1B, C4orf17, CCDC38, TRIM2, ZNF382, LRRN4, RSPO1, PADI1, PLEKHM1, KIAA2013, ANKRD6, MYBL1, CCL17, AMIGO1, ING1, UBA1, CSE1L,
MEOX1, PSMB6, ZCCHC12, SHOC2, RBIS, RAB5B, SLC16A6, PLEKHM3, CATSPER1, SAMHD1, PIK3CG, ELAVL1, ZMIZ1, TST, COA8, HOXC5, APCS, LMNB1, KLF6, CCDC159, C12orf56, NPFF, ANKRD39, EIF5, RAD23A,
LOC100132146, STK17B, SATB1, UBE2C, TRAPPC11, TMEM69, YWHAZ, EBF3, KIT, CPSF2, YTHDC2, PHYH, ZEB1, PGD, NT5E, PGCKA1, GPATCH2L, PKD2L1, IGSF23, KHSRP, H3C8, ERO1A, CST5, RDH11, EMD,
CDC42EP4, P3H1, SLIT2, MSL1, MYBPC3, CCDC116, HELZ, PSME3IP1, WDR81, DDX11, FMN2, AIF1, CSGALNACT2, HOXA2, LRCH2, GATA1, PSME3, TMX2, RAG1, PHEX, OR1S1, CIMAP1A, COG5, ARL8A, CRLS1,
PCDHGA1, MFSD12, BPIFB2, LHX1, HELB, RUVBL1, DAP, TYMP, FAM107B, PGPEP1L, LIG3, ATP6V1H, PADI2, TAS2R46, TTC21B, PPFIBP2, ITFG1, TMEM41B, NIPSNAP1, SUCNR1, NSUN6, TNFSF14, LRRC14B, ELP3, APC2,
MYOT, GIPR, LY6G5C, TMCO5A, EIF2S2, HCN4, ELF3, NAA50, DHX37, RAN, NFATC4, GDF10, MAFG, LIN7C, OR11H6, RBPJL, EEF1AKMT1, PHF7, CCR2, MAFK, GJB3, BCAR1, C1QC, XKR5, MB,
HSF4, PATL2, FZD6, TMEM68, CXCL14, BRD10, TLCD3A, SLCO2A1, NAE1, TRMT10A, SIPA1L2, SNX3, CENPI, HDGFL3, RPH3AL, ZNF174, SCOC, ZKSCAN1, SULT6B1, DBNL, BECN1, CCDC90B, CDH15, MREG, SCAMP3,
ODR4, SPTA1, KAT6A, ANKRD55, FADS3, ATXN2, OSMR, SLC6A16, RIT2, ATP5MC1, LY6G6C, CPVL, KCTD5, ITPKB, ATP9B, TSC22D2, RNASEL, NODAL, PLCB2, HDHD2, ALDH3A1, MSGN1, MCTS1, SNRNP40, CLEC4M,
BAG4, KCNK18, LCN10, ATAD5, DNMT3B, COG7, EIF4G3, RBL1, PCSK7, DUSP23, RTL5, PRKDC, TAGLN2, ENPP1, TAGLN3, ME3, GAB1, ZNF329, GPR153, CBFA2T2, HSPA12B, VSIG10L, PTPRB, ARF5, ARRB1,
IGSF5, PNMA3, SRXN1, CLN8, APC, MLXIP, CASP8AP2, TTC27, ADRA2B, HUS1, TJP3, PDE5A, PREX2, LRR1, ZNF341, USP7, ARF1, GIMAP8, MYO7A, FAM170B, GALC, CTNNBIP1, KAT8, CTH, DDRGK1,
VGF, RWDD3, MBOAT1, ANGPTL2, PRSS42P, EIF1B, SYNGR4, LIG1, EPS8L1, GEMIN4, APLN, MARCHF1, ENPP6, TULP3, NEK4, USHBP1, SFR1, ABCC4, CCT8, TCIRG1, RMC1, FAN1, GORASP1, LRRC15, OTC,
PPP6R3, TUBGCP4, NDUFA10, ARHGEF19, LOC100507656, CABP4, SPATA32, HMGB4, SPEN, C16orf86, SYTL3, MKNK2, SEMA6D, TMEM114, BDP1, ZBTB42, PSMD1, SRI, RRM2B, OR51F2, TM2D1, OXLD1, ITGAX, COLEC12, NSG2,
GNAI3, TNC, ADGRG4, CHST9, SPOCK3, CCER1, NUDCD1, NR1I3, LRRIQ4, ZBTB46, CCDC82, DCHS1, CYP4A11, DCAF4, TMEM60, DBH, ATF5, TMC7, DHPS, TMF1, DESI2, CALU, KLHL22, DFFB, HOXC4,
RAMP2, NUP188, OAZ1, PHC3, CLDND1, MEIS3, HCRTR2, HOXB4, NEK9, SUPT3H, CLIC1, TXNRD3, NPFFR2, PFN1, SPACA3, SERAC1, NID1, PEG3, OR10J5, CISD3, ARL5B, MID1, RGS17, TIMP4, ZNF786,
GPI, AZIN2, FSTL3, ABHD14A, PRPH2, TMEM61, ALX4, ITGA10, MYRFL, PSMD11, SAMD4A, KIF26A, RENBP, PEX11A, SLC39A9, MTHFD2L, BARX1, DSE, ATP1B4, CAPN5, URM1, HOPX, ERG, EIF4EBP3, RNF103,
ZC3HAV1L, ZNF142, CYB5R1, PLAC8, ITPK1, FUNDC1, CHRNA3, SLC4A4, ALS2, HOXB6, MED19, LMF1, TAFA4, PTPRR, PCBD1, PYGM, RBMS3, DNAJB14, UTP14C, ZNF516, PTCRA, TAFAZZIN, COMMD8, PTPN9, HIPK2,
PPIC, HSP90B1, ADAM9, GAL, POLE4, NRN1L, TBATA, BEND3, SLC35C1, ANKS6, TNF

Low expression (582):
MRPL36, EXOSC7, RNASEK, YIPF5, AMBN, C17orf58, EMC3, PAFAH1B2, ABRAXAS1, MRPS16, TMBIM6, MCPH1, MYG1, RAB24, HRAS, CAAP1, ANXA13, RAB27A, AKAP14, TRAFD1, NCBP3, ST6GAL2, FAM178B, MELTF, RAB17,
HNRNPDL, NUDC, SPRED1, CDC42EP2, MPG, ZSWIM1, TDRD3, TEX13A, COG2, FAM20B, MRPL12, ABHD16A, AKAP10, TRMT10C, RMND1, POGLUT2, KANSL1, CNOT10, FBXO45, CD86, HEATR1, ACTG1, TSC2, DNAJB11, BROX,
TARS1, RNF180, FANCE, CORT, AVPI1, EPM2AIP1, RPUSD1, ZNF169, ARMCX2, GPS2, NCK2, IGF2BP1, ARHGEF2, EDF1, SPP2, USP21, UPB1, TRIR, COX7A2, VTI1B, GTF2F2, TOR1B, MMADHC, ACOXL, REXO2,
SAV1, CA4, GLE1, RPS6KA6, EIF3B, PRKRIP1, ATAD1, DHRS11, GAST, ZNF473, ITGAE, SDHC, RPS15, ACP2, FAM180A, MMP12, MRPS17, LSM14A, TGM4, DEGS2, PECR, TMEM161B, SLAMF6, MRPL33, PLSCR3,
SCLY, MIOX, CMKLR2, TUBG2, RPL13, LTV1, LMBR1, PLA2G1B, LDHC, DAP3, BLK, SUGP2, HOOK2, SNRNP25, SCYL3, GNB1, STIM1, TBC1D10B, ISCA1, SHMT1, HOMER2, LMBRD1, FKBP1A, PAPOLG, RRP7A,
GPR34, IFIT1B, SH3RF2, SGCE, GNL3, ZNF644, ZNF287, HSD3B2, AIRIM, FETUB, NXT1, PUM3, ANKRD49, SAP18, COMT, RTP4, ASPDH, CNOT1, MLYCD, N4BP2L2, SPATS2, RITA1, CNOT4, CXCL17, TSPYL1,
IPO11, FBXO32, ATG10, APPBP2, ATP1B1, RNASE13, FAHD1, ZCCHC9, TAF6L, PRR12, ZFP42, RBM6, TENM4, CCNB1, DNAAF5, NCKAP5, ERC2, NOC2L, CILK1, PANK1, TMEM168, MICAL2, CHD1, CARM1, PRPF19,
HSD17B4, TENT5D, RBM8A, HINFP, DHX30, DLG3, SFSWAP, FERMT1, EDAR, KRT79, STAMBP, EBP, AGPAT5, CPT1C, COQ10B, CTDSPL2, RNF121, REEP3, SASS6, NAB1, ABHD17C, PROKR1, DDX24, MAU2, CMTR1,
TMCO6, UQCRC2, PHF12, COMMD3, NABP2, RGMB, DENND1C, ZFYVE1, UBL7, GAL3ST1, NTMT1, METTL8, RPAP2, EPN2, XXYLT1, MTIF2, CCDC198, PEX3, DARS2, ZNF2, RETSAT, ZMYND11, LZIC, MYPN, SERPINB4,
VPS53, MRPL16, PLCL2, IL36B, BNIP2, POMGNT1, ACSS1, CXXC1, SMPD4, NUP88, RAD54L, NLRP5, BCL2L10, PHTF2, EPHA5, GRAMD1A, R3HDM2, NLE1, GNL2, SENP6, BTBD6, FAM167B, NOL9, CTSA, ERCC3,
TXNDC11, TRPT1, ZSCAN20, SRRT, RNF141, AAMP, THOC1, CST9L, FANCI, MRPS9, AGPAT1, MYF6, ELOVL3, RANBP9, DCTN5, FBLIM1, CCDC22, FHIP2B, GLB1, WDR74, DNAJC21, KHK, DYNC1LI1, GNPAT, CDO1,
GAMT, NPEPPS, ISL2, UBE4A, MPLKIP, EIF4E2, BCL2L2, NCSTN, DPAGT1, DTX2, KLHL20, SBNO2, HK1, MED27, MPRIP, FASTKD5, KRIT1, MCRIP1, SIRT3, BHLHA15, KRAS, PAN3, PTEN, JADE1, TMEM39B,
EIF4E3, NANP, MRPS31, KBTBD11, TLCD4, MAPK9, FERMT2, SLC25A12, IQGAP3, EIF3I, SSX2IP, GP1BA, PRELID3B, FIS1, OR1B1, GCA, GPS1, RNASE12, SPTLC1, SNRNP70, TM9SF1, DCAKD, FNDC10, QPCT, TERB2,
CHCHD5, TBC1D32, WBP4, SIGLECL1, MAGEB16, OCM, FCHO2, UCP2, ZFAND6, RILPL2, MDFI, CARS1, BCL2L13, ARHGEF18, FBXO5, ASPNAT, WFIKKN2, DNAH2, KIAA1191, C15orf40, EGR4, LITAF, TBC1D13, WDR5, CCDC77,
SACK1G, HSF5, VPS37C, ELL, PIK3R6, F2RL1, VILL, TRMT10B, NUDT9, RPE, FLJ22184, EPS8L2, CCDC110, MEPCE, DACT2, AGXT, RNPEPL1, PCIF1, WDR48, RBM17, TXNDC5, PHF14, CREB3, TIPIN, NFX1,
PDC, SERPINA1, IDO2, USP24, POLE3, CDC42EP1, VSIG4, PLPP5, ZNF410, NSUN4, NANS, SSR4, CHMP7, KATNAL1, HSD3B7, WDR26, DOK3, LENG9, SYS1, CNNM4, TWF2, INCA1, LEMD2, MCM5, PHLDA1,
WAC, KDM5B, ELP2, GRIK4, DNAI4, EFCAB5, BBS4, NPC2, MCOLN2, SNX11, RNF122, CSGALNACT1, SND1, PHKA2, SIKE1, ZBTB33, VPS45, PKM, DTYMK, MSRB1, ARMC7, CMSS1, TTLL8, EGFL6, VPS8,
RIOK2, WASHC3, KCNK10, CMAS, GATA5, COQ8B, PKN1, EXTL3, BRMS1L, CSNK2A1, TMEM174, NUDT3, HEMGN, RPS21, ZC3HC1, KCNK16, AGBL4, CIMAP2, STAT6, SUZ12, FEZF2, LTB4R, SDHA, GIN1, NDUFAF4,
BORCS7, UBL5, TIMMDC1, ATP5PD, BTG2, UGT2A2, NOP16, PHAF1, SIMC1, HSD17B13, SETX, PSMD10, ALKBH8, UBE2A, FEM1A, GAREM1, GMEB1, GTF2H1, POLR1G, BLOC1S3, CHCHD2, ERP44, ORC5, BTF3L4, MTX1,
ZDHHC1, COL13A1, KMT5C, EIF2B4, PSMA1, FAM110A, SLC16A12, NUSAP1, FBH1, SARM1, FLCN, RAD51B, SLC1A5, TSPAN7, CSNK2B, YIPF4, MND1, PSMD4, TBPL1, NDUFAF3, SPG7, RHPN1, KPTN, DRC3, FABP3,
AMZ2, DNAJC10, ARSK, PTPN22, UBE2M, RARS1, CHPF2, ANXA10, HPS1, FAM241B, IQCE, TMC8, CAP1, SLFN5, PNRC1, C6orf47, GRHL1, CENPM, ARL16, SKA2, BOD1, MCCC2, MNS1, POC1A, HGFAC,
GPX4, SH3GL2, AVEN, FMO1, AREG, XAB2, VMA22, GTF3A, VARS1, CHSY1, SLC30A8, TRH, ELP6, CCNG1, MTMR10, TERT, DERL1, BTN1A1, EEF1G, TYROBP, DCTPP1, SLC25A45, CSNK1E, EDN2, BRK1,
MTERF1, ADAT1, ARMCX1, CR2, STAG2, LEFTY1, OVCH2, ARIH2, IP6K3, DNASE2B, HSF1, EDC4, ACTRT2, THOC3, PABIR1, RNF43, MICOS13, SPEM2, KANSL1L, RRP9, ADAT2, GSX2, LMNA, CLSTN3, NECAP2,
TRIM39, SCYL1, SENP3, HINT3, PAK5, PRPF38A, RPL5
